Organism: Homo sapiens
Source: ChEA3 tissue library, adipose
Content: genes co-expressed with the factor in samples of this tissue

Co-expressed genes (300):
CFAP410 PPP1R16A LZTS2 PIGQ ZBTB45 RFNG MTA1 MIB2 GPAA1 NELFA H1-10 TMUB1 E4F1 CHMP6 BTBD2 IDUA VPS51 ZNF768 ZNF598 ABHD17A GRAMD1A ZNF205 ZDHHC8 TMEM259 HGS
WIZ SLC38A10 TP53I13 RAB11B ZNF865 CPTP RNF126 SF3A2 TOLLIP ZNF579 ARHGDIA DVL1 CLCN7 SLC75A1 NUDT22 TRABD STRN4 CACTIN WDR24 POLD4 RABL6 RBM42 RP11-5A19.5 DGCR2 LRFN4
POLRMT GTPBP6 FURIN SSBP4 ATP13A2 ARSA TELO2 ZFTRAF1 ATG4B RP4-583P15.15 UBXN6 TRMT61A CSNK1G2 RHOT2 FBXL8 SCRIB RUSC1 RAB40C UCKL1 CTBP1 LMF1 JMJD8 AJM1 MAP3K10 UBALD1
LMF2 SIRT6 GLI4 DPP7 GNA11 LIME1 INTS11 C1orf159 ZC3H3 RALY RTL8C YIPF2 CORO1B PPP1R35 FBXL15 MBD3 CDC42EP1 DMPK ZNF358 IRF2BP1 MYPOP FBXW5 OGFOD2 MED25 AKT1S1
ARMC5 SCAMP4 GET4 NR1H2 TEPSIN TSC22D4 MOSPD3 DEXI PIDD1 HDAC10 KIAA2013 CRAT RAB43 ZNF524 FAAP20 HSPB1 CPSF1 PAXX UBE2J2 KLC2 SGSM3 ZFPL1 TMEM184B MZT2B FASTK
PICK1 ASPSCR1 STK11 MADCAM1 PPDPF SCAF1 TMEM175 PFKL ZGPAT RNF208 KIFC2 EFS TMEM256-PLSCR3 QTRT1 RPS15 OPLAH PIAS4 NCK2 MLLT1 MCRIP1 FAM234A BAHCC1 SLC25A6 SPSB3 CCDC106
HMG20B DDA1 FAAP100 LRP3 CAPN15 CACFD1 SCAND1 EHMT2 GAS2L1 NELFB FLYWCH1 MRPL38 NME3 PTDSS2 TMEM129 JOSD2 RBCK1 CAVIN3 MIIP NAGLU CEP170B INTS1 CROCC CDK2AP2 ZNF628
BSG GIPC1 ZNF787 ESS2 FAM89B RBM10 TRMT2A ZBTB45P2 DMWD PIP5K1C NDOR1 IGSF8 MAZ TAB1 GAK SLC9A3 FBXL19 RAB1B ZNF775 UPF1 MTG2 TMEM250 CHMP1A PPP1R37 INPPL1
TSR3 TCF3 STUB1 ULK1 WFS1 GPR137 CHERP APBA3 C1orf35 AXIN1 LRRC75B ARL6IP4 ADCK5 SDF4 SGTA ADAMTS13 LZTR1 ZNF784 PRPF31 EEF1D DOHH EMD MRPL41 CDC34 SLX1A
PTRH1 EDC4 MLST8 DUS1L INPP5E MAP2K2 ALG12 SLC2A4RG RANBP3 ATP5F1D OBSL1 BRICD5 AGAP3 TMEM115 ABHD16B RNH1 FZR1 YPEL3 ACD IKBKG DAPK3 ALDH16A1 TSPO GPS1 MXD4
ABCA2 NFKBIL1 RHOD TSPAN4 RPS6KB2 CEP131 ABCD1 PNKP MTX1 KLHL17 ADRM1 NSMF MROH1 SELENOO BCL7C AP5Z1 FBXL12 RAB11FIP3 ZNF574 OGFR CAPN10 SCNN1D GTPBP3 SAMD1 ATG9A
DNASE1L2 WDR81 SCYL1 ZNF512B SDHAF1 MRPL4 MEN1 NPDC1 MOGS NOXA1 MRPS34 SMPD4 WRAP73 SLC4A2 PPP2R3B CLUH TRIP6 NAPRT RABEP2 SYDE1 SLC33A2 MPG ARHGEF18 ARFRP1 C8orf82

Transcription factor: SIX5 (SIX homeobox 5)
